Organism: Homo sapiens
Source: Enrichr library ProteomicsDB 2020
Set type: proteins with high abundance in a cell line or tissue by mass spectrometry
Resource: https://www.proteomicsdb.org/

Genes (328):
ACOT1, ADAT1, AHDC1, AHNAK, AHNAK2, AK4, ALCAM, ALDH1B1, APMAP, ARF4, ARHGAP39, ARHGEF17, ATP5F1A, ATP5F1B, ATP5F1C, ATP5F1D, ATP5ME, ATP5MG, ATP5PB, ATP5PD, ATP5PO, BAD, BARD1, BCAP31, BCOR,
BET1, BNIP3L, BOLA3, BSG, C1QBP, C6orf120, C6orf89, C8orf82, CADM3, CADM4, CALR, CALU, CAPRIN1, CASZ1, CBFA2T2, CCNT2, CDC42EP1, CDC42EP4, CDS2, CDV3, CGREF1, CHCHD1, CHLSN, CHMP6, CKAP4,
CLINT1, CLPTM1, CNEP1R1, CNPY2, COX16, CPA4, CPOX, CRTAP, CS, CSPP1, CTSB, CYB5A, CYB5B, CYB5R3, DDRGK1, DHRS2, DIABLO, DNAJB11, DNAJB12, DNAJB2, DPM3, EEA1, EMC2, EMC7, EPB41L2,
EPB41L3, EPC1, EPHB2, EPHX1, ERH, ERP29, ESYT1, ETHE1, EVI5, EWSR1, FAAP100, FAM50A, FBXO11, FCER1G, FDXR, FKBP14, FKBP2, FKBP7, FUBP1, FUNDC2, FUS, FXN, GALC, GANAB, GBA1,
GDE1, GGT7, GLS, GNA12, GNS, GOT2, GPAT3, GPR180, GPX8, GRPEL1, GRSF1, GTF2IRD1, GXYLT1, H1-10, HADHA, HADHB, HDGFL2, HINT2, HM13, HMOX1, HMOX2, HSPA9, HSPE1, IBA57, IDH3B,
IER3IP1, IGF2BP2, IKBIP, ISCA1, ITGB1, ITGB8, KDM6A, KGD4, LARP6, LATS1, LMAN1, LMTK2, LPCAT3, LRPAP1, LSG1, LYRM2, LYRM4, LYRM7, LYST, MAGEB2, MANSC1, MARCHF5, MCAM, MCFD2, MED18,
MESD, MLEC, MPZL1, MRM1, MRPL12, MRPL27, MRPL32, MRPL49, MRPL51, MRPS14, MRPS17, MRPS23, MRPS24, MRPS26, MRPS33, MRPS34, MRPS7, MTHFD2, MTNAP1, MXRA7, NCAM1, NCLN, NDEL1, NEDD8, NENF,
NF2, NFU1, NINJ1, NME3, NPM1, NUCLEOLIN, OAT, ORMDL3, P3H1, P4HA2, P4HB, PABPC1, PBXIP1, PDHB, PDIA3, PDIA6, PDLIM4, PGRMC1, PGRMC2, PHF12, PHF21A, PLIN2, PLOD1, PLOD2, PLXNA2,
POLI, POTEF, PPIB, PPIC, PPT1, PRMT1, PROCR, PRR14L, PRSS3, PTRH2, PVR, PXMP4, PYCR1, QPCTL, RAB11FIP5, RAB1B, RABAC1, RALA, RBFOX2, RBMS2, RCN1, RCN3, RDH11, REEP5, RELL1,
REST, RGL2, RPL13A, RPL15, RPL18, RPL21, RPL22, RPL27, RPL29, RPL31, RPL35, RPL7, RPL8, RPN2, RPS13, RPS14, RPS15, RPS15A, RPS16, RPS18, RPS19, RPS20, RPS21, RPS25, RPS28,
RPS29, RPS3, RRAS, RTN2, RTN4, S100A10, SAMD4A, SAP130, SCARB2, SCD5, SCP2, SCRIB, SDC2, SDC4, SDF2, SDF2L1, SEC22B, SELENOS, SENP6, SEPTIN11, SERPINH1, SET, SGPL1, SIGMAR1, SIK2,
SLC30A7, SLC7A5, SLIRP, SLIT1, SNAP29, SNRPF, SNX14, SOD2, SPCS1, SPCS2, SREBF2, SRPRB, ST3GAL1, STARD13, STX3, SUB1, SUMF2, SUMO1, SYNGR1, TBX3, TENT4B, TFRC, TGFB2, THY1, TMED1,
TMEM106B, TMEM109, TMEM33, TMEM41B, TMEM65, TMEM9, TMX1, TMX3, TNRC6C, TOR1AIP2, TPCN1, TPP1, TRERF1, TTC21B, TUFM, TUSC2, TXN2, UQCC4, USP40, UTS2, VAT1, YBX1, YIF1A, YIF1B, ZBTB2,
ZFP91, ZNF185, ZNF316

Gene set: Bone U2-OS BTO:0001938 MEM BioRep2 heavy
